Curated Gene Ontology annotations of one organism
Evidence codes: ISS sequence or structural similarity

host cell cytoplasm (cellular component, GO:0030430)
- rep (Replicase polyprotein 1ab): located in, ISS

cysteine-type deubiquitinase activity (molecular function, GO:0004843)
- 1a (Replicase polyprotein 1a): enables, ISS

methyltransferase cap1 activity (molecular function, GO:0004483)
- rep: enables, ISS

sialate O-acetylesterase activity (molecular function, GO:0001681)
- HE (Hemagglutinin-esterase): enables, ISS

Organism: Human coronavirus HKU1 (isolate N1)
